# cellular response to UV-A

Organism: Macaca mulatta
Source: Gene Ontology annotations
Aspect: biological process
Evidence codes: IEA electronic annotation; ISS sequence or structural similarity

Any process that results in a change in state or activity of a cell (in terms of movement, secretion, enzyme production, gene expression, etc.) as a result of a UV-A radiation stimulus. UV-A radiation (UV-A light) spans the wavelengths 315 to 400 nm.

Genes annotated directly (2):
- MME (membrane metalloendopeptidase): involved in, IEA; ISS
- TIMP1 (TIMP metallopeptidase inhibitor 1): involved in, IEA; ISS

Genes annotated directly: involved in, IEA (8):
CERS1 MMP1 MMP2 MMP3 MMP9 OPN1SW OPN3 OPN5

Identifier: GO:0071492
Synonyms: cellular response to UV-A light stimulus; cellular response to UV-A radiation stimulus; cellular response to UVA light stimulus; cellular response to UVA radiation stimulus
Parent terms: is a cellular response to UV; is a response to UV-A
